# ETV3L (ETS variant transcription factor 3 like)

Organism: Homo sapiens
Source: ChEA3 tissue library, urinary
Content: genes co-expressed with the factor in samples of this tissue

Co-expressed genes (300):
HTR1A, C13orf42, CYP2A13, C1orf94, LIN28A, ZFP42, PTPRZ1, L1TD1, SPATA31A6, C19orf84, RP11-640N20.6, NLGN4X, CNMD, OPTC, VRTN, FGFBP3, OTX2, DPPA5, SYNDIG1L, FEZF1, FAM131B, DNMT3B, RPL39L, TERF1, USP44,
SOX2, IGSF1, LRRK1, TRIM71, HES3, GET1P1, NR6A1, SCGB3A2, CRIPTO, DPPA4, NKAIN1, GABRB3, POU5F1, LRRN1, TUNAR, GPR139, CCDC63, GUCA1A, UCMA, GRID2, SLC25A3P1, RIT2, POLR3G, RP11-277E18.2, GABRA5,
RP11-320A16.1, LRAT, ZSCAN10, CACNG7, HHLA1, PMEL, RND2, HAPLN4, SLC7A3, CENPVL1, RP11-141O19.1, NANOGP8, CALN1, GARIN1B, ANOS1, AC084121.17, RP5-1155K23.4, AASS, DAZL, CFAP95, TMEM132B, CRABP1, HNRNPA1, CTD-2561J22.3, RP11-486M3.3,
PCYT1B, RP11-350D17.3, RP11-240B13.2, APELA, SLC2A3, TMEM151B, ABHD12B, CUZD1, MSANTD3-TMEFF1, RP11-359E7.3, CCDC172, KRTAP13-4, OR52A1, HCN4, ATP1A2, CHGA, FXYD7, PHC1, PRDM14, NAP1L3, GABRP, HLA-DPA3, HSP90AB1, SYT6, SEPHS1,
PROKR1, AP1S2, CRYBA4, CATSPER4, CRYGEP, GPC4, CPNE9, ECEL1P2, UGP2, RP11-547M24.1, PLA2G3, OR14A16, MEGF10, PDYN, RPL7P20, EIF4E1B, GPR176, GYG2, NLN, GLT1D1, C5orf47, LHFPL1, GALNTL5, CDX4, TNFSF11,
TULP2, VASH2, CST11, CTD-2537I9.19, MTA3, GRPR, IDO1, FOXH1, MAGEB1, SYN3, FNDC7, CYP2S1, BNIP3P9, RP11-114H24.2, UNC5D, OR6T1, CAMKV, CHRNA9, SALL2, KLHL7, RP4-590F24.1, PABPC1L2B, CTPS2, CCKBR, GH2,
ZIC3, STK26, PTPN5, PKIB, FOXA3, NCAN, GFPT2, TMEM132D, SINHCAF, OR5M12P, MAGEB3, SCG3, VAT1L, DPYSL3, GRM4, ABC8-43014700C16.1, PLAAT5, SPATA31A3, GPR19, M1AP, TAFA4, DPPA3, RAD1P2, C2orf78, ZNF649,
DNAJB5, CYP26A1, ABCB10P1, ADD2, LRRC37A12P, RP4-801G22.3, RAB3C, ZIK1, OR52N2, SERPINA13P, TULP1, DCLK3, GPM6B, RP3-365I19.2, PAK1, SELENOV, TRAPPC13P1, RP11-146P2.1, CTD-2195M15.1, NKX1-2, HTR3A, CLDN6, CNTNAP2, ECEL1P1, NANOGP2,
CD200, CD24, GJA1, RMI2, TSGA10IP, HSPE1-MOB4, RNASEH1P1, RP1-249C1.1, RIMS3, RP3-437C15.2, CFTRP3, ADCY2, GTF2E1, SLC27A6, DYDC2, VN1R46P, RLN3, SLC2A14, OR7D1P, MTND6P16, PSIP1, ANO10, OR7E5P, TBC1D28, SCN4A,
CDYL, RP11-478C6.5, KIF5A, AC005176.1, TPO, INPP5F, GDPD2, LCK, RP11-23A22.1, KIR3DL3, AC009161.1, ANKRD26P3, CRYBB1, KLF18, TENT5B, MTND6P9, SEPTIN3, LRIG1, HTR3C, GAB4, RPL30P6, OR13F1, JPH4, MTND1P24, ANHX,
SPATA31C2, PLP1, RBPMS2, PPM1J, B3GNT7, SPATA31A1, AKAP14, WNT8A, TNFRSF8, MTCO1P51, OR10J8P, RAB39B, OR8H2, GLS2, KRTAP10-1, RP11-339A11.1, RP11-78F17.3, RP11-420K14.3, TBC1D3P4, CTD-2335L22.6, AC106883.1, GCNT2, PDZD4, IGLON5, PRR20C,
PHB1P17, ADCYAP1R1, OR51H2P, DEFB128, GRIA4, CLCN1, TESMIN, OR3A4P, CRYGB, POU3F1, SALL4, CCNB1IP1, SNTG2, IGF2BP3, FKBP1B, RP11-81H14.4, CCNJL, TNP2, MOB4, CCNG1, GFY, PRR20A, PRR20B, PRR20D, PRR20E
